MAFENIDE ACETATE
Homo sapiens, DSigDB

Evidence: text mining of abstracts

Genes named with it (1):
- MINDY3 (MINDY lysine 48 deubiquitinase 3): PMID 21476925, 20417171, 22974493, 24913047, 24913047
